# PRKAA1

Organism: Homo sapiens
Source: Harmonizome dataset Pathway Commons Protein-Protein Interactions
Set type: interacting protein
Association: protein-protein associations from low-throughput or high-throughput protein-protein interaction data
Measurement: association by data aggregation

protein kinase, AMP-activated, alpha 1 catalytic subunit. The protein encoded by this gene belongs to the ser/thr protein kinase family. It is the catalytic subunit of the 5'-prime-AMP-activated protein kinase (AMPK). AMPK is a cellular energy sensor conserved in all eukaryotic cells. The kinase activity of AMPK is activated by the stimuli that increase the cellular AMP/ATP ratio. AMPK regulates the activities of a number of key metabolic enzymes through phosphorylation. It protects cells from stresses that cause ATP depletion by switching off ATP-consuming biosynthetic pathways. Alternatively spliced transcript variants encoding distinct isoforms have been observed. [provided by RefSeq, Jul 2008] (NCBI Entrez Gene Database, 5562)

Genes (1405):
ABR, DHX30, RAD50, STOML2, MTOR, NANS, PCTP, VPS33A, VPS39, DHX15, WDFY1, PPP1CA, OBSL1, XRN2, EIF2AK1, U2SURP, IPO5, TP63, PRMT1, LRBA, PSMC6, ATP6V1C2, GPC6, HOOK2, SNRNP200,
AP1S1, EXOC7, KRT4, KIT, RPL5, PDZD8, RHEB, EIF3J, STX5, XRCC6, PRH2, RANBP1, RAB1A, CSNK1G3, KRT13, LRRC15, PDHA1, RBBP4, ILF3, ARHGEF26, ENO1, SRP14, HNRNPM, GOPC, SRM,
LGALS3BP, ACTBL2, MRE11, NAPA, SSBP3, GDI2, VASP, DSC1, PABPC4, ARG1, SRPK2, PSMC3, TGFBRAP1, EHD1, AASDHPPT, COG5, DSG1, SUB1, GRWD1, MAP1B, RUVBL1, DDR1, HDAC5, SH3GLB1, DDOST,
DDX17, ATG13, PPM1F, PLA2G4A, RPS19, PSMD12, JUP, CCT3, ACTB, RHOA, CSNK1G2, DOK2, HNRNPH3, TRAP1, CSK, AP2A1, U2AF2, ATG3, TNFRSF14, TEC, C2CD5, PABPC1, VPS45, PRPF19, CLNS1A,
HNRNPU, SNRPD2, STX18, TGFBR1, CSNK1A1, GRTP1, RPS9, HSDL2, VTA1, ULK3, EXOSC2, TYK2, SNAPIN, AAK1, EIF3B, DOP1B, CNN3, MAPKAPK2, RPS20, PSMC1, TNK1, KEAP1, NSUN2, EIF3H, SFT2D2,
PTP4A1, TNK2, CSTB, SDHA, SEC23A, PPM1A, KRT5, NUDC, HSPA5, SMC2, ECHS1, RPS14, USP10, FYN, ZNF510, PUF60, OSBP, PHLDA3, VPS33B, SSBP1, TJP2, YBX3, AGL, PSMD2, STX12,
SIGMAR1, RACK1, BLOC1S2, GAPVD1, HADHB, MYL9, NIPSNAP2, SPEG, NIP7, AP3S1, ATM, HNRNPR, RPS12, CAB39, YWHAH, HNRNPA3, WASH2P, RPL6, LYN, TEFM, RPS6KA1, ATP1A2, LSM14A, DHX9, MAPK9,
PWP1, SPTAN1, PPP2R1A, BRIX1, STARD7, PRKAG2, HNRNPD, PRKD2, DDB2, CPSF1, SERBP1, CLK1, GOLIM4, TRAPPC5, GLDC, ARHGAP17, SACK1A, PIM1, ACACB, MAP2K4, RPL10, PSMC5, SRSF7, MAP3K15, S100A9,
HIP1R, BRSK1, DOK1, CTBP1, SEC61G, MAP3K7, TBC1D17, ROCK2, PFAS, C18orf32, GOSR1, RAB35, MDH2, SACM1L, HSP90B1, CSNK1D, PLEKHF2, SNRPD1, DYNC1H1, RUVBL2, TUBB4B, WLS, PRDX4, GNA11, MAST3,
RPS3A, ULK1, RAB8A, MOB1B, VPS52, TMX1, RPS6KA3, ABL2, HNRNPL, YWHAG, HSPA1B, CDK3, CDK2, NAAA, RAB5B, CCT4, TMED1, PKN1, WDR82, BMP2K, KPNB1, DDX5, RPS6KA5, PHLDA2, NAPG,
RPS3, EIF5B, ESD, HACD3, SEPTIN2, GM2A, ROCK1, LSM2, KRT6B, USP2, GCN1, PTPN6, RPL13A, HSPA6, STAM, CCT6A, LYZ, KRT15, EPHB4, ARL5A, KNTC1, STK39, H1-10, KRT7, ERBB3,
CDC42BPG, SNTB2, MCM2, STK10, SYK, RINT1, GMPS, ATP6V0C, EPHB1, RAB3GAP2, RAB20, MSH6, MARK1, PSMC4, ANXA1, RPL8, PSMD11, FLCN, TUBA1B, RPL36, DDX3X, CAMK2G, SMC3, RAB18, SND1,
AP3B1, HAUS3, MAP3K4, SEC23B, RAB5A, CASP14, XRCC5, DCLK3, TESK2, CKAP4, SEPTIN10, HNRNPA1, HSPD1, KHDRBS1, TP73, SMAD2, EPRS1, SNX8, ANXA6, PPP1CC, AP2M1, AGRN, MNAT1, MELK, WARS1,
PKN3, NUP210, POFUT2, SSB, CDC5L, ATP5F1A, DARS1, TNNI3, STXBP2, FGFR1, SEL1L, CPE, FRK, RAB1B, TSR2, G3BP1, CDK9, PIK3R1, TEX10, STIM2, EPHA2, CHMP6, PSMD1, CSNK1E, DYNLL1,
FUS, STXBP3, CAMKK2, MOV10, NSMAF, RPS6KA6, CSNK1G1, SLC25A3, NKRF, MAP2K2, ALB, MTREX, GNL3, SRC, ALDOA, RMND1, HSPA8, WASHC5, THOC6, CUL3, BNIP1, LMNA, SGK1, AIMP2, MVP,
RPL18A, TUBA4A, VAMP3, RRN3, KIF5B, ZC3HAV1L, EIF6, STX17, STX3, XPOT, UBA52, GANAB, LARS1, PTK6, PARS2, CRTC2, HSD17B4, CAB39L, HAUS1, PFKFB2, FAM120A, MAP2K1, ADCK1, VPS37B, LAMTOR3,
RPL3, PIP4K2C, HNRNPAB, YWHAQ, MAP4K5, KRT19, MTA2, CDKN1B, RNMT, PTBP1, CALR, NIPSNAP1, TWF1, CSNK2B, TLN1, CKB, WDR26, NAGLU, SNAP23, ANAPC5, SCAMP4, LYAR, CDK7, PICK1, ACVR1B,
RUFY1, RCN2, BLOC1S1, MAP3K5, YWHAZ, YBX1, SCYL1, RIN1, TCP1, PDS5B, PTPN18, PRPF6, NEK9, TFG, PDE4A, KCNH2, ILF2, RPS17, BAIAP2, SIK1, TUBA1A, COPZ1, ERGIC2, NCAPG, KLC4,
ASNS, RPL11, SNRNP70, ARHGAP18, SHMT2, PRKAG3, STK3, ASAH1, HMGB1, EGFR, RRP1, PARP1, ELMO3, RPS25, MCM3, NTRK1, SNRPG, RPS4X, FLNB, TAOK3, SNW1, HIPK1, RBM28, MAD2L1, ELAVL1,
RPN2, LTA4H, SH3GL2, AHNAK, VPS11, PRDX1, HTATSF1, NEDD1, SNRPA1, AZI2, TARS1, PRPF4, ACVR2B, EEF1G, RHOT1, DDX1, RPS11, RPS16, CLTC, RAB9A, NEK6, TMED2, RRAS2, KRT17, ARL8B,
EXOC2, STRAP, MYOF, SRP9, ANXA9, TSC2, TANK, APOB, PSAP, WBP2, ATP2A2, NRBF2, QARS, PPP5C, EIF4A1, SCARB2, RAP2B, EIF3A, RSU1, EPM2A, TGM3, MARK2, CAVIN1, STK11, PSMD4,
DYNLRB1, PSMA4, PCBD1, DGAT2L7P, FIG4, SIK2, SMARCA4, PIK3R4, VPS35, TNFAIP8, REPS1, NXF1, TNIK, HNRNPH2, SNAP29, RANBP2, CDK11A, BLOC1S4, GLRX3, HLA-B, ZWILCH, NOP2, RPS10, ACOT8, SNX9,
FBXO22, MYH9, RBMXL2, RFC5, H1-1, SURF4, ETFA, EFTUD2, SNRPC, SRSF3, VRK1, BCAP31, SEC24B, DSP, RPS23, RCBTB1, EXOSC4, PRDX2, PRKCB, TSC1, ZFPL1, SMC4, NOTCH1, USO1, RPSA,
PRKAB2, GSN, FNBP1L, LAMP2, KRT18, TTI1, PLRG1, CREB1, PGK1, ECSIT, TRAPPC3, BCR, BCAS2, SEPTIN9, SNRPB2, ZNF768, PFN1, HIP1, RBBP7, SEPTIN7, GTPBP1, RPF2, RPL15, EZR, ABL1,
TMEM160, DDX27, SEC16A, DDX21, NEK11, ALYREF, KRT73, KRT9, EIF2AK4, RAB21, ARFGEF2, ERLIN2, AURKA, CPLX1, PDS5A, RPL23, NAT10, NET1, CTSA, PRKAR2A, GOLPH3L, PHKG2, EPB41L2, GEMIN4, FKBP4,
TAP1, YKT6, EXOC3, TSR1, SEC24C, LANCL1, PPL, TSG101, RPS13, SH3GLB2, IKBKE, COXFA4, ZC3H4, LIN7C, PRKCD, EIF3E, BMPR1A, POLR1C, PPT1, SH2D3A, DCAF1, CIB1, TUBB, ITGB4, THOC2,
PSMA7, CDK5, SPC25, PIK3C2A, GAR1, HAX1, DLAT, COPB1, RAB7A, RO60, PLEKHA4, MAP1LC3A, GYS2, RRS1, RPS28, TUBGCP2, WDR77, KRT14, IST1, TUBB2A, RPL22, STK16, PDXK, COG4, MAP3K6,
CHMP2A, GRIK2, AP2A2, DST, GAK, SNX7, RPL10L, BCKDHA, TBC1D1, ARFRP1, HAT1, SCAMP2, SRSF1, NEDD4, USE1, RBMX, EEF2, SNX4, ARCN1, PPP2R2B, EEA1, RPL35A, MARK3, CDK13, ATP6V1H,
PMF1, GABARAPL2, NKIRAS2, HEBP1, DOCK5, CDIPT, PTK2, ITPK1, XPO4, AP2B1, ZW10, GSK3B, OSBPL11, CEP170B, PACSIN2, EXOSC10, FLII, FER, IGF2BP2, NOS3, HRNR, RPS15A, TIMM50, SCAMP3, SEC31A,
RPL37A, EIF3I, CBR1, VIM, DCAF17, ACSF2, ADSL, NUP88, PRPF8, TAGLN2, PIK3CG, DFFA, WDTC1, FARSB, MAPK14, CHP1, TXN, KRT10, EXOC6, YBEY, KRT77, LLGL1, SLK, DDX24, CAMKK1,
PLOD1, PSEN1, NUDT1, LSG1, PYCR3, KRT75, STIM1, MTDH, LIMA1, PRKCI, VAPA, HSP90AA2P, ALDH3A2, COG3, PPP2R2A, TNPO1, DAP3, VPS18, AURKB, SNRNP40, MOSPD2, DYNC1LI2, CAT, UBC, CLN5,
VCP, PRKCA, NF2, TIA1, PCBP1, PTPN9, IGF2BP1, CBR3, BRD4, GOSR2, GFAP, CSNK1A1L, DCTPP1, GRSF1, LIPE, CDC23, PRKAG1, EPB41L5, KARS1, YIF1A, NUMA1, KIF11, AGK, STK33, ARFGEF1,
KHSRP, IQGAP1, CAD, DCTN2, RPL7, PPARGC1A, DCAF5, EEF1A1, FLG2, CAND1, RPL24, GADD45GIP1, HNRNPA2B1, KLC1, PDIA4, TP53, KRT6A, MAPK8, ARHGEF1, PRKCQ, HADHA, UNC80, TOMM34, ATG7, NCK2,
SIK3, DNM1L, KRT8, IDH3A, TBKBP1, RAB13, DNAJC13, RBM39, STK4, VPS28, DUT, TMEM94, SMARCB1, CSE1L, SPTBN1, RANGAP1, H2AC4, CHD4, GYG1, PLEK2, SSR4, NF1, EIF5A, PRKCG, PRDX3,
ATP5F1B, PSMB4, PDCD4, SNX2, EEF1A2, H2AZ2, H2BC13, RAC1, RB1, EIF3G, SCFD2, HCK, JAK1, TRIM28, SNX1, STX7, CLPB, MAP3K11, DBN1, MAPK3, MARS1, KRT33B, SLC12A1, PPP2CA, VPS36,
HBS1L, VPS51, MAPK10, ATG4B, SRSF10, SEC61A1, PFKFB3, SFPQ, LIMK2, MAPK6, TAOK1, TOE1, DCAF11, PKMYT1, NCSTN, USP9X, ATP6V1A, PSMD13, ARL15, AMBRA1, FERMT1, MIF, SYNCRIP, ENO2, CRBN,
NLK, ATAD3B, GBF1, SNX6, BAG4, NIBAN2, MAP3K2, PPP2R1B, SF3B2, EWSR1, AMPD1, SGK3, URGCP, ARL2, TXLNA, CISD2, COPA, FAU, DDB1, CCNH, TUFM, NONO, GOLT1B, DAZAP1, PDHB,
SNX17, COQ8A, IGF1R, EIF3L, CBS, EEF1D, CDC37, EXOC4, RPL30, TRA2A, KRT80, HNRNPH1, ANXA2, RPS18, EIF3D, PPP1R3C, RPN1, RPS2, RPL13, PKN2, DCK, LARP4B, TIAL1, YWHAE, ARHGAP8,
PTPN1, MAP1S, KRT16, CLTCL1, IARS1, DHX57, LAP3, TMED9, CLASP2, ACOX3, TAF15, S100A8, XPO7, ARHGEF10L, LAMP1, DYRK1A, EPPK1, PCYOX1, DDA1, POLR1A, RHOF, RAB43, ARHGEF2, PGAM5, FBL,
TAP2, FES, LAMB2, RHOG, CTPS1, EIF3F, SNRPB, CAPRIN1, RAP1A, NUAK2, SACK1H, LGMN, HNRNPF, HSPA7, SNX5, NRAS, PDIA6, CKAP5, DNAJA1, DDX20, SLC30A9, GSK3A, BRD3, PA2G4, KRT1,
PDPK1, RPS24, MYO6, BRSK2, CALCOCO2, OSBPL3, JAK2, PPA1, PTK2B, RAB25, FRYL, RBM14, BLK, SMAD4, ATP6V1E1, GPC4, CLCN7, SNX14, TTN, NUCLEOLIN, EEF2K, SNX15, EIF4G1, RRBP1, HDAC1,
VPS26A, PAK4, FMR1, HSPH1, CAMK2A, MAPK1, NUDT16L1, TRAPPC4, CSNK2A1, TPI1, MAPK15, KRT78, ARF6, ATP5F1C, TNRC6B, GLA, MYBBP1A, EPHB2, RPS29, PITPNM1, ALDH7A1, XPO1, ARHGAP1, HNRNPA0, HDAC6,
CCT7, NSF, SF3A1, RBX1, LIMK1, CALM1, RPL23A, COA6, SEPTIN11, U2AF1, MVB12A, FXR2, SF3B1, AHCY, BAIAP2L1, ANKFY1, TM9SF1, RPS21, MATR3, EXOSC9, RPL7L1, ACAP2, DOCK1, AMOT, MAPT,
HNRNPC, RSL1D1, PPM1B, SDF4, SH3BP1, RPS26, RPL28, KRT6C, STX4, RPL27A, KRT2, CCT2, ILK, KLB, MLEC, ZNF326, LARP1, SRSF5, GFPT1, RPL31, SLC25A5, KBTBD6, HNRNPDL, TBC1D10B, RPL12,
HPRT1, SKP1, STEAP3, RPS27, EEF1B2, IRF9, PRKDC, MARK4, CUX1, ADAM28, KYAT3, INPPL1, SNRPA, HSPA9, ARAF, STRADA, EPHB3, SGPL1, ATF2, GTF2I, PPIA, EXOC8, SPR, TTC19, PLEC,
RAB2A, H1-2, TMED10, CDC42BPB, EXOSC1, SCAMP1, KLC2, ABI1, LEMD3, CASK, SNRPD3, RANBP6, ATR, AIFM1, EPHA7, IPO9, PPP2R5C, HP1BP3, HNF4A, IPO7, ARAP3, HSPA4, TOP1, FTSJ3, PLK4,
OXSR1, SEC24A, MAP4K2, BRAF, GBA1, HSPE1, KRT85, DGKQ, MAPK13, STAT5B, EIF3C, MAP2K3, PKM, NEU1, GABARAP, PRKACA, MON2, RAP1GDS1, ECPAS, FLNA, VPS16, DCD, COPB2, RIC8A, STAU1,
STAT3, HOOK1, WDFY3, HNRNPK, PLIN3, ALDH9A1, HNRNPUL1, SF3B3, ZNF692, GNAQ, SYNJ2BP, IGF2BP3, AP3D1, RPS5, RPL18, PIGK, ERGIC1, ACVR2A, CHLSN, CSNK2A2, ABCD3, SELENBP1, RPLP0, TBK1, TP53BP1,
FGR, PRKCZ, EXPH5, STBD1, C1QBP, DUSP3, RAF1, STRADB, ACVR1, SEC22B, HSP90AB1, GAPDH, SUMO1, GSTP1, COPE, NAMPT, MAP3K3, PLEKHA1, SNX27, RALB, STAT6, MLF2, HSPA1L, PRKAB1, MDM4,
GATA1, SEC61B, NQO2, TUBA1C, INSR, TBC1D15, RPL17, HNRNPUL2, DIAPH1, RPL35, COL8A1, NAP1L1, H1-0, CHEK1, STAT5A, ACACA, CPSF6, RPL19, UPF1, SNX3, RABL2A, DTNBP1, PITPNA, BIN1, EXOC5,
HSPB1, RPLP2, ANP32A, APPL2, RALA, VAC14, HTT, TRRAP, SH3PXD2A, TBC1D4, CCNT1, H4C6, SNRK, VPS25, RPL26L1, DYNC1LI1, WEE1, EHD4, TBC1D9B, SLC25A6, RPL7A, SF3B4, H2BC21, CFTR, SDHB,
GYS1, GRAMD1A, C8orf33, NCOA7, PFKP, MLLT1, GOLGA2, ATP6V1D, MPP2, HSP90AA1, YTHDC2, VPS29, RPLP1, CAMK2D, SNX13, RB1CC1, SERPINB12, RTCB, ALPK3, ATP6V1B2, WASHC4, CDK1, ACTL6A, DKC1, EPHA5,
AHRR, KTN1, NPM1, RPL27, HSD17B10, SRPK1, PSMC2, CDC42SE2, SMC1A, UTRN, ERBIN, RRAS, EXOC1, KRT24, RPTOR, CAMK1D, PHB1, AIMP1, RPL21, RIPK2, UNC93B1, RPS6KA2, AFF4, RPL14, RPS7,
YES1, PRKCSH, PSMD3, GOLGA7, EP300, CDC42, MYL6, RPL4, RARS1, RPS6KA4, GPRC5A, ACOX1, DNAJC10, GEMIN5, GALC, DLST, PSME3, WDR6, FGD4, RHOT2, NUAK1, FANCI, SUPT16H, KRT71, ADRM1,
CDK12, RPS8, YAE1, FKBP5, SEPTIN8, MDN1, SRRM2, BTK, SNF8, ANAPC7, OSBPL8, SHC1, MET, GOLPH3, PPP2R2D, TUBB3, SQSTM1, DNAAF4, GOLGB1, PSMA2, TPR, STK38, RAN, FASN, HGS,
SHD, NUDT21, RPS6, MORC4, ULK2, IDS, CLTA, DYNC1I2, KPNA2, PRKAA2, RPL10A, PLK1, STAT1, VAPB, TELO2, ADK, TUBB1, YTHDF2, CAMK2B, ACTN4, PSMA6, FNIP1, ARL6IP1, PSMB1, AP3M1,
FGD3, SNRPE, SNX12, GMPPA, MTHFD1

Link: http://www.ncbi.nlm.nih.gov/gene/5562
